Organism: Canis lupus familiaris
Source: Gene Ontology annotations
Aspect: molecular function
Evidence codes: IBA biological aspect of ancestor; IEA electronic annotation

Genes annotated directly (3):
- PIP4K2A: enables, IEA; IBA
- PIP4K2B: enables, IEA; IBA
- PIP4K2C: enables, IEA

GO term: 1-phosphatidylinositol-5-phosphate 4-kinase activity
Catalysis of the reaction: a 1-phosphatidyl-1D-myo-inositol 5-phosphate + ATP = a 1-phosphatidyl-1D-myo-inositol 4,5-bisphosphate + ADP + H+.
Identifier: GO:0016309
Synonyms: PIP4K
Parent terms: is a phosphatidylinositol kinase activity
